Gene set: ubiquitin protein ligase activity
Species: Homo sapiens
Database: Harmonizome dataset GO Molecular Function Annotations 2023
Description: Catalysis of the transfer of ubiquitin to a substrate protein via the reaction X-ubiquitin + S --> X + S-ubiquitin, where X is either an E2 or E3 enzyme, the X-ubiquitin linkage is a thioester bond, and the S-ubiquitin linkage is an isopeptide bond between the C-terminal glycine of ubiquitin and the epsilon-amino group of lysine residues in the substrate. Note that this may include the extension of ubiquitin chains. (Gene Ontology, GO_0061630)
Link: http://amigo.geneontology.org/amigo/term/GO:0061630
Set type: molecular function
Association: gene-molecular function associations from curated gene annotations
Measurement: association by literature curation

Genes (312):
AMFR, ANAPC11, ANKIB1, AREL1, ARIH1, ARIH2, ARK2C, ARK2N, ASB1, ASB12, ASB2, BFAR, BIRC2, BIRC3, BIRC7, BIRC8, BRAP, BSPRY, C10orf90, CBL, CBLB, CBLC, CBLL1, CBLL2, CCAR1,
CDC42, COP1, CUL3, CUL4A, CUL9, DCST1, DTX1, DTX2, DTX3L, DTX4, FANCL, FBXL22, FBXO17, FBXO2, FBXO27, FBXO44, FBXO6, GID4, HACE1, HECTD1, HECTD2, HECW1, HECW2, HERC2, HERC2P3,
HERC3, HERC4, HERC5, HERC6, HLTF, HUWE1, IRF2BP1, IRF2BPL, ITCH, KCMF1, LOC122319436, LOC122513141, LOC284023, LOC646862, LONRF1, LONRF2, LONRF3, LRSAM1, LTN1, MARCHF1, MARCHF2, MARCHF5, MARCHF6, MARCHF8, MARVELD3,
MDM2, MEFV, MEX3C, MGRN1, MIB1, MIB2, MKRN1, MKRN2, MKRN3, MKRN4P, MSL2, MUL1, MYCBP2, MYLIP, NCCRP1, NEDD4, NEDD4L, NEURL1, NEURL1B, NEURL2, NEURL4, NFX1, NHLRC1, NHLRC3, NSMCE1,
NT5C2, PDZRN3, PELI1, PELI2, PELI3, PEX10, PEX12, PEX2, PJA2, PPIL2, PPP1R11, PRKN, PRPF19, RAG1, RBBP6, RBX1, RC3H1, RC3H2, RCHY1, RFFL, RFPL1, RFPL2, RFPL3, RFPL4A, RFPL4AL1,
RFPL4B, RFWD3, RING1, RLIM, RNF10, RNF103, RNF11, RNF111, RNF112, RNF113A, RNF114, RNF115, RNF121, RNF122, RNF125, RNF126, RNF128, RNF13, RNF130, RNF133, RNF135, RNF138, RNF139, RNF14, RNF144A,
RNF144B, RNF146, RNF148, RNF149, RNF150, RNF151, RNF152, RNF157, RNF166, RNF167, RNF168, RNF175, RNF180, RNF181, RNF183, RNF185, RNF186, RNF19A, RNF19B, RNF2, RNF20, RNF208, RNF213, RNF215, RNF216,
RNF217, RNF220, RNF223, RNF25, RNF26, RNF31, RNF34, RNF38, RNF39, RNF4, RNF40, RNF41, RNF43, RNF44, RNF5, RNF6, RNF7, RNF8, RNFT1, RNFT2, RPGR, SH3RF1, SH3RF2, SH3RF3, SHPRH,
SIAH1, SIAH2, SIAH3, SMURF1, SMURF2, STUB1, SYVN1, TMEM129, TOPORS, TRAF3, TRAF3IP2, TRAF6, TRAIP, TRIM10, TRIM11, TRIM13, TRIM14, TRIM15, TRIM17, TRIM2, TRIM21, TRIM22, TRIM23, TRIM24, TRIM25,
TRIM26, TRIM27, TRIM28, TRIM3, TRIM31, TRIM32, TRIM34, TRIM35, TRIM37, TRIM38, TRIM39, TRIM4, TRIM40, TRIM41, TRIM43, TRIM43B, TRIM44, TRIM45, TRIM48, TRIM49, TRIM49B, TRIM49C, TRIM49D1, TRIM5, TRIM50,
TRIM51, TRIM51G, TRIM52, TRIM54, TRIM55, TRIM56, TRIM58, TRIM59, TRIM6, TRIM60, TRIM61, TRIM62, TRIM63, TRIM64, TRIM64B, TRIM64C, TRIM65, TRIM68, TRIM69, TRIM7, TRIM71, TRIM72, TRIM73, TRIM74, TRIM75,
TRIM77, TRIM8, TRIM9, TRIML1, TRIML2, TRIP12, UBE2A, UBE2C, UBE2D1, UBE2D2, UBE2D3, UBE2K, UBE2O, UBE3A, UBE3B, UBE3C, UBE3D, UBE4A, UBE4B, UBOX5, UBR1, UBR2, UBR3, UBR4, UBR5,
UHRF1, UHRF2, VPS11, VPS18, WWP1, WWP2, XIAP, ZNF598, ZNRF1, ZNRF2, ZNRF3, ZNRF4
